Transcription factor: NFATC2 (nuclear factor of activated T cells 2)
Species: Homo sapiens
Database: ChEA3 tissue library, heart
Content: genes co-expressed with the factor in samples of this tissue

Co-expressed genes (299):
ENTREP1 SEPTIN6 HDIP1 DNAJC6 SMAP1 CASP9 ELAVL2 FIGN ZFP36L1 YPEL2 PLAAT1 ARK2C DNAJC18 PTPRD CASKIN1 ACP6 KCNMB4 CADPS PRKAR2A EMILIN2 ACOT13 ILDR2 RCSD1 TSPAN2 PRKCH
NOG MYO18A CELF1 DENND1A CIMAP3 PPFIA4 CHN1 CCNI GM2A SLC4A5 SLC29A4 LTBP1 SDK1 TCERG1 RSPO3 OARD1 FBXO21 MEIS2 CASZ1 ERC2 PRRG3 UNC5CL RBM33 CBFA2T2 MTSS1
ATP1A1 PLEKHA7 PRDM16 ALPK2 PALM2AKAP2 HYPK TNFRSF19 PNMA8A ANKRD16 STX16-NPEPL1 UBE2D3 ZNF827 SSBP2 SIPA1L2 KCNQ5 TPD52 LRRC28 FRMD4B PHYKPL JMJD7-PLA2G4B TMEM120B XPO4 GATA4 MAN1C1 ATP1B2
SORCS3 RASSF5 GOLIM4 CYB5A RPRD2 DENND5B TMEM51 YPEL1 GGA2 HCN4 TMEM223 TUBGCP4 MAP2K4 COA1 ELF2 BMP7 SRCIN1 CTNND2 PLA2G2C QPRT CHDH GRSF1 CEP57 MASP1 ATP1B1
MAGEH1 CAB39L GLCCI1 XKR6 PHACTR4 TRIM24 TMEM200B CREM SORCS1 NUDT17 FGF13 ZNRF3 DCAF7 NUDT4 HPSE2 KCTD19 C2orf68 STK24 COL11A2 PHF21A RBM24 RTN4RL1 BCL11A FBXO11 AHDC1
WEE1 IRF2BPL ANKMY2 TRIB1 UBE2R2 FIP1L1 ISCA2 ZNRF2 CNNM1 LGI2 HIP1 THG1L DGCR6 SMAD9 SH3GL3 DZIP3 TVP23A CTC-479C5.12 SRRM1 POFUT4 HSF2 RBMS1 RNF214 ABI2 SEC61A2
RGS12 SRP14 SMTNL2 TFDP2 LYRM4 DSP LRATD2 SEMA6D PRICKLE4 ERMP1 AUTS2 MSI1 CLPX CYFIP2 NUDCD2 PBX1 SMYD1 PPT2 PFKP TSC22D2 GDF11 FXR1 YWHAE GATM TMEM78
OSBPL9 NOD1 COL22A1 PRR3 REPS1 SLAIN1 SUPT3H RXRG GJA3 RBFOX2 BKGD DNAJC5G CYP2R1 KCNIP4 EXTL3 ZNF302 VWDE PABPC4L DPF3 UNC45B CAP2 BAZ2A RNPC3 PDK1 ZSWIM7
SLC19A1 IVNS1ABP ENOX2 DUSP16 ARHGEF9 SOBP EMC10 ACVR1B XPA IST1 RYBP UBQLN2 FAM162A SGPP2 PDK3 PCDHAC2 TADA2A ASCC1 SCMH1 AGPAT4 RBM17 CCDC8 GIPR TPSG1 PIGM
COIL MAGEF1 COA5 RNF8 LRCH1 SPATA7 RADIL B3GAT2 ARHGAP42 KCTD12 LSM8 CWC27 CBARP SEMA3A MFSD11 PNISR MTR NEMF TDRP BEX5 MRPS14 USP42 BCL11B HS6ST2 EPSTI1
LBH DUS4L SMNDC1 FMR1 NSA2 WDR91 GATAD2B NFYC SATB1 BBIP1 TMEM163 GTF2IRD1 TMCC1 PPIG IGSF3 BCL2L11 MFHAS1 ZNF428 FOXJ3 RMND5B PKIB DIXDC1 LSM14A MOB3B TAFA4
UNC79 EDNRA PPP1R13B RTF1 IRS1 DNMT3A UFL1 NPRL2 ARID3A KIAA0319 TSHZ2 VPS35 TTC32 RPL37 MACROH2A1 FANCF PREP DRC12 OFD1 KIF26B MYOCD CLUL1 AARD ZNF704
